Organism: Homo sapiens
Source: miEAA, NPInter mature

microRNAs (7):
hsa-miR-132-3p hsa-miR-144-3p hsa-miR-212-3p hsa-miR-377-3p hsa-miR-382-3p hsa-miR-425-3p hsa-miR-877-3p

microRNA set: SMARCA5
